Organism: Homo sapiens
Source: Harmonizome dataset GO Biological Process Annotations 2015
Set type: biological process

Genes (65):
STK39, TSC22D2, KMO, RAC1, SST, AQP4, MAP2K7, BAX, TLR3, CYP11A1, MARVELD3, CAB39, TSPO, HNMT, AQP2, PDPK1, TSC22D4, OXSR1, SERPINB6, AQP9, KCNMA1, SLC2A1, TH, XRCC5, EPO,
ANXA7, ATF2, SLC12A6, PTK2B, CUL5, MYLK, TRPV4, APOBEC1, ITGA2, AGT, HSP90AB1, TACR3, BDKRB2, SCN2A, MAP7, RELB, AQP1, RCSD1, SLC2A4, PKD2, CAPN3, TNF, FMO1, ARHGEF2, AVP,
PKN1, PLK3, YBX3, EGFR, LRRC8A, SLC12A2, MKNK1, SLC6A12, OXT, NEDD4L, XRCC6, DDX3X, TSC22D3, TP53, MAPK13

Gene list: response to osmotic stress
Any process that results in a change in state or activity of a cell or an organism (in terms of movement, secretion, enzyme production, gene expression, etc.) as a result of a stimulus indicating an increase or decrease in the concentration of solutes outside the organism or cell. (Gene Ontology, GO_0006970)
Link: http://amigo.geneontology.org/amigo/term/GO:0006970
